# main bronchus

Organism: Mus musculus
Source: Alliance of Genome Resources curated wild-type expression
Aspect: anatomical structure

Genes expressed here (515):
- Aars1: (TS22, RNA in situ) PMID:14681479
- Abcf2: (TS22, RNA in situ) PMID:14681479
- Abracl: (TS22, RNA in situ) PMID:14681479
- Acaa2: (TS22, RNA in situ) PMID:14681479
- Acad9: (TS22, RNA in situ) PMID:14681479
- Acly (ATP citrate lyase): (TS22, RNA in situ) PMID:14681479
- Aco1: (TS22, RNA in situ) PMID:14681479
- Acox1: (TS22, RNA in situ) PMID:14681479
- Acsl1: (TS22, RNA in situ) PMID:14681479
- Acsl3: (TS22, RNA in situ) PMID:14681479
- Acsl5: (TS22, RNA in situ) PMID:14681479
- Acss1 (acyl-CoA synthetase short-chain family member 1): (TS22, RNA in situ) PMID:14681479
- Actc1 (actin, alpha, cardiac muscle 1): (TS22, RNA in situ) PMID:14681479
- Actr10: (TS22, RNA in situ) PMID:14681479
- Adar: (TS22, RNA in situ) PMID:14681479
- Adat1: (TS22, RNA in situ) PMID:14681479
- Adcy2 (adenylate cyclase 2): (TS22, RNA in situ) PMID:14681479
- Adcy5 (adenylate cyclase 5): (TS22, RNA in situ) PMID:14681479
- Adk: (TS22, RNA in situ) PMID:14681479
- Aff4: (TS22, RNA in situ) PMID:14681479
- Ahcy: (TS22, RNA in situ) PMID:14681479
- Ak4: (TS22, RNA in situ) PMID:14681479
- Akap8 (A kinase anchor protein 8): (TS22, RNA in situ) PMID:14681479
- Aldh1a1: (TS22, RNA in situ) PMID:14681479
- Aldh4a1: (TS22, RNA in situ) PMID:14681479
- Aldh7a1: (TS22, RNA in situ) PMID:14681479
- Aldoa: (TS22, RNA in situ) PMID:14681479
- Ano1: (TS22, RNA in situ) PMID:14681479
- Anp32a: (TS22, RNA in situ) PMID:14681479
- Anxa11: (TS22, RNA in situ) PMID:14681479
- Ap2b1: (TS22, RNA in situ) PMID:14681479
- Ap2m1: (TS22, RNA in situ) PMID:14681479
- Apba2: (TS22, RNA in situ) PMID:14681479
- Arf3: (TS22, RNA in situ) PMID:14681479
- Arhgap5: (TS22, RNA in situ) PMID:14681479; (TS22, RNA in situ) PMID:17953485
- Arid1b (AT-rich interaction domain 1B): (TS22, RNA in situ) PMID:14681479
- Asl: (TS22, RNA in situ) PMID:14681479
- Atp1b1: (TS22, RNA in situ) PMID:14681479
- Atp2b3: (TS22, RNA in situ) PMID:14681479
- Atp5f1b: (TS22, RNA in situ) PMID:14681479
- Atp5pf: (TS22, RNA in situ) PMID:14681479
- Atp6v1a: (TS22, RNA in situ) PMID:14681479
- Atp6v1g1: (TS22, RNA in situ) PMID:14681479
- Auts2: (TS22, RNA in situ) PMID:14681479
- Bckdhb: (TS22, RNA in situ) PMID:14681479
- Birc5: (TS22, RNA in situ) PMID:14681479
- Bmp4 (bone morphogenetic protein 4): (TS22, RNA in situ) PMID:14681479; (TS19, RNA in situ) PMID:8674409
- Bnip3l: (TS22, RNA in situ) PMID:14681479
- Brwd1: (TS22, RNA in situ) PMID:14681479
- Btf3l4: (TS22, RNA in situ) PMID:14681479
- Btg3: (TS22, RNA in situ) PMID:14681479
- Bub1: (TS22, RNA in situ) PMID:14681479
- C1galt1: (TS22, RNA in situ) PMID:14681479
- Ca12 (carbonic anhydrase 12): (TS22, RNA in situ) PMID:14681479
- Ca15: (TS22, RNA in situ) PMID:14681479
- Ca8: (TS22, RNA in situ) PMID:14681479
- Calca: (TS27, immunohistochemistry) PMID:16142452
- Calm1: (TS22, RNA in situ) PMID:14681479
- Calm2: (TS22, RNA in situ) PMID:14681479
- Calm3: (TS22, RNA in situ) PMID:14681479
- Cbfb: (TS22, RNA in situ) PMID:14681479
- Cbx1: (TS22, RNA in situ) PMID:14681479
- Cbx5: (TS22, RNA in situ) PMID:14681479
- Ccna2: (TS22, RNA in situ) PMID:14681479
- Ccnd2: (TS22, RNA in situ) PMID:14681479
- Ccnl2: (TS22, RNA in situ) PMID:14681479
- Cd38: (TS22, RNA in situ) PMID:14681479
- Cdc14a: (TS22, RNA in situ) PMID:14681479
- Cdca7: (TS22, RNA in situ) PMID:14681479
- Cdh1 (cadherin 1): (TS22, RNA in situ) PMID:14681479
- Cdh11 (cadherin 11): (TS22, RNA in situ) PMID:14681479
- Cdh2: (TS22, RNA in situ) PMID:14681479
- Cdh4: (TS22, RNA in situ) PMID:14681479
- Cdh6: (TS22, RNA in situ) PMID:14681479
- Cdk1 (cyclin dependent kinase 1): (TS22, RNA in situ) PMID:14681479
- Cdk14: (TS22, RNA in situ) PMID:14681479
- Cdk4: (TS22, RNA in situ) PMID:14681479
- Cdkn1a: (TS22, RNA in situ) PMID:14681479
- Cdkn1c: (TS22, RNA in situ) PMID:14681479
- Cdo1: (TS22, RNA in situ) PMID:14681479
- Cds1: (TS22, RNA in situ) PMID:14681479
- Ces1c (carboxylesterase 1C): (TS22, RNA in situ) PMID:14681479
- Ces1d: (TS22, RNA in situ) PMID:14681479
- Ces1e: (TS22, RNA in situ) PMID:14681479
- Ces2g: (TS22, RNA in situ) PMID:14681479
- Cfap410: (TS22, RNA in situ) PMID:14681479
- Chd2: (TS22, RNA in situ) PMID:14681479
- Chrd: (TS22, RNA in situ) PMID:14681479
- Chst2: (TS22, RNA in situ) PMID:14681479
- Cited2: (TS22, RNA in situ) PMID:14681479
- Ckb (creatine kinase, brain): (TS22, RNA in situ) PMID:14681479
- Cldn8: (TS22, RNA in situ) PMID:14681479
- Cnot1: (TS22, RNA in situ) PMID:14681479
- Cnot6: (TS22, RNA in situ) PMID:14681479
- Col18a1: (TS22, RNA in situ) PMID:14681479
- Col4a1: (TS22, RNA in situ) PMID:14681479
- Comt: (TS22, RNA in situ) PMID:14681479
- Cox6b1: (TS22, RNA in situ) PMID:14681479
- Cpd: (TS22, RNA in situ) PMID:14681479
- Crabp1: (TS22, RNA in situ) PMID:14681479
- Crat: (TS22, RNA in situ) PMID:14681479
- Csrp1: (TS22, RNA in situ) PMID:14681479
- Cstb: (TS22, RNA in situ) PMID:14681479
- Ctnna1: (TS22, RNA in situ) PMID:14681479
- Ctnnb1 (catenin beta 1): (TS22, RNA in situ) PMID:14681479
- Ctps2: (TS22, RNA in situ) PMID:14681479
- Cux1: (TS22, RNA in situ) PMID:14681479
- Cxcl12: (TS24, immunohistochemistry) PMID:18648536
- Cyp26a1: (TS24, RNA in situ) PMID:10862743
- Cyp2f2: (TS22, RNA in situ) PMID:14681479
- Dag1: (TS19, immunohistochemistry) PMID:17676646
- Dars1: (TS22, RNA in situ) PMID:14681479
- Dazap1: (TS22, RNA in situ) PMID:14681479
- Ddc: (TS22, RNA in situ) PMID:14681479
- Ddo: (TS22, RNA in situ) PMID:14681479
- Ddx3x: (TS22, RNA in situ) PMID:14681479
- Ddx5 (DEAD box helicase 5): (TS22, RNA in situ) PMID:14681479
- Dgkq: (TS26, immunohistochemistry) PMID:24079595
- Dhcr24: (TS22, RNA in situ) PMID:14681479
- Dicer1 (dicer 1, ribonuclease type III): (TS22, RNA in situ) PMID:14681479
- Dkk4: (TS22, RNA in situ) PMID:14681479
- Dld: (TS22, RNA in situ) PMID:14681479
- Dll1: (TS22, RNA in situ) PMID:14681479
- Dlst: (TS22, RNA in situ) PMID:14681479
- Dlx2: (TS22, RNA in situ) PMID:14681479
- Dnajb9: (TS22, RNA in situ) PMID:14681479
- Dnajc16: (TS22, RNA in situ) PMID:14681479
- Dpysl4 (dihydropyrimidinase-like 4): (TS22, RNA in situ) PMID:14681479
- Dtymk (deoxythymidylate kinase): (TS22, RNA in situ) PMID:14681479
- Dusp14: (TS22, RNA in situ) PMID:14681479
- Dusp9: (TS22, RNA in situ) PMID:14681479
- E2f4: (TS22, RNA in situ) PMID:14681479
- Efna5: (TS22, RNA in situ) PMID:14681479
- Ehhadh: (TS22, RNA in situ) PMID:14681479
- Ehmt2: (TS22, RNA in situ) PMID:14681479
- Elf1: (TS22, RNA in situ) PMID:14681479
- Elk1: (TS22, RNA in situ) PMID:14681479
- Elovl5: (TS22, RNA in situ) PMID:14681479
- Eno1: (TS22, RNA in situ) PMID:14681479
- Eno3: (TS22, RNA in situ) PMID:14681479
- Entpd3: (TS22, RNA in situ) PMID:14681479
- Epcam: (TS22, RNA in situ) PMID:14681479
- Erh: (TS22, RNA in situ) PMID:14681479
- Esco2: (TS22, RNA in situ) PMID:14681479
- Esr1: (TS22, RNA in situ) PMID:14681479
- Eva1c: (TS22, RNA in situ) PMID:14681479
- Ext1: (TS22, RNA in situ) PMID:14681479
- Ext2: (TS22, RNA in situ) PMID:14681479
- Extl3: (TS22, RNA in situ) PMID:14681479
- Ezr: (TS22, RNA in situ) PMID:14681479
- Fam114a2: (TS22, RNA in situ) PMID:14681479
- Fars2: (TS22, RNA in situ) PMID:14681479
- Farsa: (TS22, RNA in situ) PMID:14681479
- Fbn2: (TS21, RNA in situ) PMID:7744963
- Fgf11: (TS22, RNA in situ) PMID:14681479
- Fgf13 (fibroblast growth factor 13): (TS22, RNA in situ) PMID:14681479
- Fgf14: (TS22, RNA in situ) PMID:14681479; (TS22, RNA in situ) PMID:17953485
- Fgfr2: (TS22, RNA in situ) PMID:14681479
- Fgfr3 (fibroblast growth factor receptor 3): (TS22, RNA in situ) PMID:14681479
- Fh1: (TS22, RNA in situ) PMID:14681479
- Fkbp3: (TS22, RNA in situ) PMID:14681479
- Fn1: (TS23, immunohistochemistry) PMID:8937746
- Foxa1: (TS22, RNA in situ) PMID:14681479
- Foxa2: (TS22, RNA in situ) PMID:14681479
- Foxj2: (TS22, RNA in situ) PMID:14681479
- Foxm1 (forkhead box M1): (TS22, RNA in situ) PMID:14681479
- Foxn4: (TS23, knock-in reporter) PMID:21438071; (TS27, knock-in reporter) PMID:21438071
- Fzd2: (TS22, RNA in situ) PMID:14681479; (TS22, RNA in situ) PMID:17953485
- Fzd6: (TS22, RNA in situ) PMID:14681479
- G3bp1: (TS22, RNA in situ) PMID:14681479
- Gabpa: (TS22, RNA in situ) PMID:14681479
- Gale: (TS22, RNA in situ) PMID:14681479
- Galnt18: (TS22, RNA in situ) PMID:14681479
- Gan: (TS22, RNA in situ) PMID:14681479
- Gapdh: (TS22, RNA in situ) PMID:14681479
- Gart: (TS22, RNA in situ) PMID:14681479
- Gas5: (TS22, RNA in situ) PMID:14681479
- Gata1: (TS22, RNA in situ) PMID:14681479
- Gata6: (TS20, immunohistochemistry) PMID:14516673
- Gcat: (TS22, RNA in situ) PMID:14681479
- Gclc: (TS22, RNA in situ) PMID:14681479
- Gdi2: (TS22, RNA in situ) PMID:14681479
- Ghitm: (TS22, RNA in situ) PMID:14681479
- Glud1: (TS22, RNA in situ) PMID:14681479
- Gmds: (TS22, RNA in situ) PMID:14681479
- Gmps: (TS22, RNA in situ) PMID:14681479
- Gnai2: (TS22, RNA in situ) PMID:14681479
- Gnpnat1: (TS22, RNA in situ) PMID:14681479
- Golga4 (golgin A4): (TS22, RNA in situ) PMID:14681479
- Gpam: (TS22, RNA in situ) PMID:14681479
- Gpd2: (TS22, RNA in situ) PMID:14681479
- Gpi1: (TS22, RNA in situ) PMID:14681479
- Gprc5a: (TS23, RNA in situ) PMID:21267068
- Gpx3: (TS22, RNA in situ) PMID:14681479
- Gpx6: (TS22, RNA in situ) PMID:14681479
- Gpx8: (TS22, RNA in situ) PMID:14681479
- Grhl2: (TS24, RNA in situ) PMID:16831572
- Gsta4: (TS22, RNA in situ) PMID:14681479
- Gstm2: (TS22, RNA in situ) PMID:14681479
- Gstz1: (TS22, RNA in situ) PMID:14681479
- Gtf3c2: (TS22, RNA in situ) PMID:14681479
- Gys1: (TS22, RNA in situ) PMID:14681479
- H2bc4: (TS22, RNA in situ) PMID:14681479
- Hadha: (TS22, RNA in situ) PMID:14681479
- Hagh: (TS22, RNA in situ) PMID:14681479
- Hap1: (TS22, RNA in situ) PMID:14681479
- Haus6: (TS22, RNA in situ) PMID:14681479
- Hdc: (TS22, RNA in situ) PMID:14681479
- Hes6: (TS22, RNA in situ) PMID:14681479
- Hgd: (TS22, RNA in situ) PMID:14681479
- Hk1: (TS22, RNA in situ) PMID:14681479
- Hkdc1: (TS22, RNA in situ) PMID:14681479
- Hmgn1: (TS22, RNA in situ) PMID:14681479
- Hmox2: (TS22, RNA in situ) PMID:14681479
- Hnrnpdl: (TS22, RNA in situ) PMID:14681479
- Homer1: (TS22, RNA in situ) PMID:14681479
- Hoxa2: (TS22, RNA in situ) PMID:14681479
- Hprt1: (TS22, RNA in situ) PMID:14681479
- Hspb8 (heat shock protein family B (small) member 8): (TS22, RNA in situ) PMID:14681479
- Id4: (TS24, RNA in situ) PMID:8922523
- Ide: (TS22, RNA in situ) PMID:14681479
- Idh1: (TS22, RNA in situ) PMID:14681479
- Idh2: (TS22, RNA in situ) PMID:14681479
- Igf2: (TS22, RNA in situ) PMID:14681479
- Igsf5: (TS22, RNA in situ) PMID:14681479
- Iigp1 (interferon inducible GTPase 1): (TS22, RNA in situ) PMID:14681479
- Il10rb: (TS22, RNA in situ) PMID:14681479
- Inppl1: (TS22, RNA in situ) PMID:14681479
- Irx1: (TS22, RNA in situ) PMID:14681479
- Irx2: (TS22, RNA in situ) PMID:14681479
- Itga3: (TS22, RNA in situ) PMID:14681479
- Jarid2: (TS22, RNA in situ) PMID:14681479
- Kif11: (TS22, RNA in situ) PMID:14681479
- Kif15 (kinesin family member 15): (TS22, RNA in situ) PMID:14681479
- Kif4: (TS22, RNA in situ) PMID:14681479
- Kif5b: (TS22, RNA in situ) PMID:14681479
- Kifc1: (TS22, RNA in situ) PMID:14681479
- Kifc5b: (TS22, RNA in situ) PMID:14681479
- Kpna2: (TS22, RNA in situ) PMID:14681479
- Kpna4: (TS22, RNA in situ) PMID:14681479
- Kremen1: (TS22, RNA in situ) PMID:14681479
- Kyat1: (TS22, RNA in situ) PMID:14681479
- Lama1: (TS19, immunohistochemistry) PMID:17676646
- Lancl1: (TS22, RNA in situ) PMID:14681479
- Ldha: (TS22, RNA in situ) PMID:14681479
- Ldhc: (TS22, RNA in situ) PMID:14681479
- Lhx4: (TS22, RNA in situ) PMID:14681479
- Lhx9 (LIM homeobox protein 9): (TS22, RNA in situ) PMID:14681479; (TS22, RNA in situ) PMID:17953485
- Lig1: (TS22, RNA in situ) PMID:14681479
- Llgl1: (TS22, RNA in situ) PMID:14681479
- Lrig1: (TS22, RNA in situ) PMID:14681479
- Lss: (TS22, RNA in situ) PMID:14681479
- Lta4h: (TS22, RNA in situ) PMID:14681479
- Macroh2a1: (TS22, RNA in situ) PMID:14681479
- Man1a2: (TS22, RNA in situ) PMID:14681479
- Man2b1: (TS22, RNA in situ) PMID:14681479
- Mansc1: (TS22, RNA in situ) PMID:14681479
- Maoa: (TS22, RNA in situ) PMID:14681479
- Map3k2 (mitogen-activated protein kinase kinase kinase 2): (TS22, RNA in situ) PMID:14681479
- Map3k5: (TS22, RNA in situ) PMID:14681479
- Map4k3: (TS22, RNA in situ) PMID:14681479
- Mapk1: (TS22, RNA in situ) PMID:14681479
- Mapk3: (TS22, RNA in situ) PMID:14681479
- Mapk6: (TS22, RNA in situ) PMID:14681479
- Mapk8ip2: (TS22, RNA in situ) PMID:14681479
- Marcksl1: (TS22, RNA in situ) PMID:14681479
- Mars1: (TS22, RNA in situ) PMID:14681479
- Mboat1: (TS22, RNA in situ) PMID:14681479
- Mboat7: (TS22, RNA in situ) PMID:14681479
- Mcm5: (TS22, RNA in situ) PMID:14681479
- Mcm7: (TS22, RNA in situ) PMID:14681479
- Mdh1: (TS22, RNA in situ) PMID:14681479
- Mdh2: (TS22, RNA in situ) PMID:14681479
- Mdk: (TS22, RNA in situ) PMID:14681479
- Mecom: (TS22, RNA in situ) PMID:14681479
- Mecp2: (TS22, RNA in situ) PMID:14681479
- Melk: (TS22, RNA in situ) PMID:14681479
- Mgll: (TS22, RNA in situ) PMID:14681479
- Mgp: (TS22, RNA in situ) PMID:14681479
- Mgst1: (TS22, RNA in situ) PMID:14681479
- Mif: (TS22, RNA in situ) PMID:14681479
- Mir205hg (Mir205 host gene): (TS19, RNA in situ) PMID:30982661
- Mki67: (TS22, RNA in situ) PMID:14681479
- Mmp15: (TS22, RNA in situ) PMID:14681479
- Mtmr7 (myotubularin related protein 7): (TS22, RNA in situ) PMID:14681479
- Mtpn: (TS22, RNA in situ) PMID:14681479
- Myb: (TS22, RNA in situ) PMID:14681479
- Mylip (myosin regulatory light chain interacting protein): (TS22, RNA in situ) PMID:14681479
- Myom1: (TS22, RNA in situ) PMID:14681479
- Nampt: (TS22, RNA in situ) PMID:14681479
- Ndrg2: (TS22, RNA in situ) PMID:14681479
- Ndufa6: (TS22, RNA in situ) PMID:14681479
- Ndufa7: (TS22, RNA in situ) PMID:14681479
- Ndufb3: (TS22, RNA in situ) PMID:14681479
- Ndufs1: (TS22, RNA in situ) PMID:14681479
- Negr1: (TS22, RNA in situ) PMID:14681479
- Nek6: (TS22, RNA in situ) PMID:14681479
- Neo1: (TS22, RNA in situ) PMID:14681479
- Neurog1: (TS22, RNA in situ) PMID:17953485
- Nf2: (TS22, RNA in situ) PMID:14681479
- Nfe2l2 (nuclear factor, erythroid derived 2, like 2): (TS22, RNA in situ) PMID:14681479
- Nfia: (TS22, RNA in situ) PMID:14681479
- Nfix: (TS22, RNA in situ) PMID:14681479
- Nfs1: (TS22, RNA in situ) PMID:14681479
- Nkx2-1 (NK2 homeobox 1): (TS22, RNA in situ) PMID:14681479
- Nkx2-4: (TS22, RNA in situ) PMID:14681479
- Nog: (TS21, knock-in reporter) PMID:12781691
- Npepps: (TS22, RNA in situ) PMID:14681479
- Nr2f2: (TS22, RNA in situ) PMID:14681479
- Nr2f6: (TS22, RNA in situ) PMID:14681479
- Nrip1: (TS22, RNA in situ) PMID:14681479
- Nt5c2: (TS22, RNA in situ) PMID:14681479
- Ntan1: (TS22, RNA in situ) PMID:14681479
- Ntf3: (TS22, RNA in situ) PMID:14681479
- Ntm: (TS22, RNA in situ) PMID:14681479
- Nudc: (TS22, RNA in situ) PMID:14681479
- Nudt21: (TS22, RNA in situ) PMID:14681479
- Nuf2: (TS22, RNA in situ) PMID:14681479
- Oat: (TS22, RNA in situ) PMID:14681479
- Ocln: (TS22, RNA in situ) PMID:14681479
- Odc1: (TS22, RNA in situ) PMID:14681479
- Ogdh: (TS22, RNA in situ) PMID:14681479
- Ogt: (TS22, RNA in situ) PMID:14681479
- Os9: (TS22, RNA in situ) PMID:14681479
- Otp: (TS22, RNA in situ) PMID:14681479
- Otx1: (TS22, RNA in situ) PMID:14681479; (TS22, RNA in situ) PMID:17953485
- Pafah1b1: (TS22, RNA in situ) PMID:14681479
- Pafah1b2: (TS22, RNA in situ) PMID:14681479
- Pak1: (TS22, RNA in situ) PMID:14681479
- Pak4: (TS22, RNA in situ) PMID:14681479
- Papola: (TS22, RNA in situ) PMID:14681479
- Parva: (TS22, RNA in situ) PMID:14681479
- Patz1 (POZ (BTB) and AT hook containing zinc finger 1): (TS22, RNA in situ) PMID:14681479
- Pax7: (TS22, RNA in situ) PMID:17953485; (TS22, RNA in situ) PMID:14681479
- Paxbp1 (PAX3 and PAX7 binding protein 1): (TS22, RNA in situ) PMID:14681479
- Pcbp3: (TS22, RNA in situ) PMID:14681479
- Pcdha: (TS22, RNA in situ) PMID:14681479
- Pcp4: (TS22, RNA in situ) PMID:14681479
- Pcyt2: (TS22, RNA in situ) PMID:14681479
- Pde3a: (TS22, RNA in situ) PMID:14681479
- Pde4d: (TS22, RNA in situ) PMID:14681479
- Pde5a: (TS22, RNA in situ) PMID:14681479
- Pde6d (phosphodiesterase 6D, cGMP-specific, rod, delta): (TS22, RNA in situ) PMID:14681479
- Pde7a: (TS22, RNA in situ) PMID:14681479
- Pde8b: (TS22, RNA in situ) PMID:14681479
- Pdgfra: (TS22, RNA in situ) PMID:14681479
- Pdha1: (TS22, RNA in situ) PMID:14681479
- Pdk3: (TS22, RNA in situ) PMID:14681479
- Penk: (TS22, RNA in situ) PMID:14681479
- Per2: (TS22, RNA in situ) PMID:14681479
- Pex14: (TS22, RNA in situ) PMID:14681479
- Pfkl: (TS22, RNA in situ) PMID:14681479
- Pgam1: (TS22, RNA in situ) PMID:14681479
- Pgam2: (TS22, RNA in situ) PMID:14681479
- Pgk1: (TS22, RNA in situ) PMID:14681479
- Pgrmc1: (TS22, RNA in situ) PMID:14681479
- Phc1: (TS22, RNA in situ) PMID:14681479
- Pim2: (TS25, RNA in situ) PMID:10713710
- Pim3: (TS25, RNA in situ) PMID:10713710
- Pip5k1a: (TS22, RNA in situ) PMID:14681479
- Pklr: (TS22, RNA in situ) PMID:14681479
- Pkm: (TS22, RNA in situ) PMID:14681479
- Pla2g12a: (TS22, RNA in situ) PMID:14681479
- Pla2g4a: (TS22, RNA in situ) PMID:14681479
- Plcb3: (TS22, RNA in situ) PMID:14681479
- Plcb4: (TS22, RNA in situ) PMID:14681479
- Pld1: (TS22, RNA in situ) PMID:14681479
- Plpp1: (TS22, RNA in situ) PMID:14681479
- Plxna3: (TS22, RNA in situ) PMID:14681479
- Plxnb1: (TS22, RNA in situ) PMID:14681479
- Plxnb2: (TS22, RNA in situ) PMID:14681479
- Pnpo: (TS22, RNA in situ) PMID:14681479
- Pnrc1: (TS22, RNA in situ) PMID:14681479
- Pold1: (TS22, RNA in situ) PMID:14681479
- Polr1b: (TS22, RNA in situ) PMID:14681479
- Polr1e: (TS22, RNA in situ) PMID:14681479
- Polr2l: (TS22, RNA in situ) PMID:14681479
- Por: (TS22, RNA in situ) PMID:14681479
- Ppcdc: (TS22, RNA in situ) PMID:14681479
- Ppt1: (TS22, RNA in situ) PMID:14681479
- Prdx1: (TS22, RNA in situ) PMID:14681479
- Prim1: (TS22, RNA in situ) PMID:14681479
- Prim2: (TS22, RNA in situ) PMID:14681479
- Prkag2: (TS22, RNA in situ) PMID:14681479
- Prkcz: (TS22, RNA in situ) PMID:14681479
- Prmt2: (TS22, RNA in situ) PMID:14681479
- Prpf40a: (TS22, RNA in situ) PMID:14681479
- Psmc3: (TS22, RNA in situ) PMID:14681479
- Ptbp2: (TS22, RNA in situ) PMID:14681479
- Ptgds: (TS22, RNA in situ) PMID:14681479
- Ptgs1: (TS22, RNA in situ) PMID:14681479
- Ptprd: (TS22, RNA in situ) PMID:14681479
- Ptpru: (TS22, RNA in situ) PMID:14681479
- Rad54b: (TS22, RNA in situ) PMID:14681479
- Rara: (TS22, RNA in situ) PMID:14681479
- Rars1 (arginyl-tRNA synthetase 1): (TS22, RNA in situ) PMID:14681479
- Rbm4: (TS22, RNA in situ) PMID:14681479
- Rfx7: (TS22, RNA in situ) PMID:14681479
- Rian: (TS23, RNA in situ) PMID:21305344
- Rnf11: (TS22, RNA in situ) PMID:14681479
- Rnf149: (TS22, RNA in situ) PMID:14681479
- Rpp14: (TS22, RNA in situ) PMID:14681479
- Rpp25: (TS22, RNA in situ) PMID:14681479
- Rrm1 (ribonucleotide reductase M1): (TS22, RNA in situ) PMID:14681479
- Rrm2b (ribonucleotide reductase M2 B (TP53 inducible)): (TS22, RNA in situ) PMID:14681479
- Rsph1: (TS22, RNA in situ) PMID:14681479
- Ryk (receptor-like tyrosine kinase): (TS22, RNA in situ) PMID:14681479
- S100a10: (TS22, RNA in situ) PMID:14681479
- Sat1: (TS22, RNA in situ) PMID:14681479
- Scaf4: (TS22, RNA in situ) PMID:14681479
- Scd2: (TS22, RNA in situ) PMID:14681479
- Sdha: (TS22, RNA in situ) PMID:14681479
- Sdhb (succinate dehydrogenase complex, subunit B, iron sulfur (Ip)): (TS22, RNA in situ) PMID:14681479
- Sdhc: (TS22, RNA in situ) PMID:14681479
- Sem1: (TS22, RNA in situ) PMID:14681479
- Sema3c: (TS22, RNA in situ) PMID:14681479
- Septin7: (TS22, RNA in situ) PMID:14681479
- Setd5: (TS22, RNA in situ) PMID:14681479
- Setmar: (TS22, RNA in situ) PMID:14681479
- Sfn: (TS22, RNA in situ) PMID:14681479
- Sfrp2: (TS22, RNA in situ) PMID:14681479
- Sgk3: (TS22, RNA in situ) PMID:14681479
- Shh: (TS22, RNA in situ) PMID:14681479; (TS19, RNA in situ) PMID:8674409
- Siah1b: (TS22, RNA in situ) PMID:14681479
- Sik1: (TS22, RNA in situ) PMID:14681479
- Sim2: (TS22, RNA in situ) PMID:14681479
- Slc13a1: (TS22, RNA in situ) PMID:14681479
- Slc1a5: (TS22, RNA in situ) PMID:14681479
- Slc25a3: (TS22, RNA in situ) PMID:14681479
- Slc38a10: (TS22, RNA in situ) PMID:14681479
- Slc38a7: (TS22, RNA in situ) PMID:14681479
- Slc9a8 (solute carrier family 9 (sodium/hydrogen exchanger), member 8): (TS22, RNA in situ) PMID:14681479
- Slit2: (TS22, RNA in situ) PMID:14681479
- Smpx: (TS22, RNA in situ) PMID:14681479
- Snw1: (TS22, RNA in situ) PMID:14681479
- Snx30: (TS22, RNA in situ) PMID:14681479
- Sod1: (TS22, RNA in situ) PMID:14681479
- Sod2: (TS22, RNA in situ) PMID:14681479
- Son (Son DNA binding protein): (TS22, RNA in situ) PMID:14681479
- Sox2: (TS22, RNA in situ) PMID:14681479
- Sox5: (TS22, RNA in situ) PMID:14681479
- Sox9: (TS22, RNA in situ) PMID:14681479
- Spdef: (TS22, RNA in situ) PMID:14681479
- Sptlc2: (TS22, RNA in situ) PMID:14681479
- Srebf1: (TS22, RNA in situ) PMID:14681479
- Srgap3: (TS22, RNA in situ) PMID:14681479
- Srpk1: (TS22, RNA in situ) PMID:14681479
- St6gal1: (TS22, RNA in situ) PMID:14681479
- Stk25: (TS22, RNA in situ) PMID:14681479
- Suclg1: (TS22, RNA in situ) PMID:14681479
- Suclg2: (TS22, RNA in situ) PMID:14681479
- Sult2b1: (TS22, RNA in situ) PMID:14681479
- Syncrip: (TS22, RNA in situ) PMID:14681479
- Syt11: (TS22, RNA in situ) PMID:14681479
- Syt13: (TS22, RNA in situ) PMID:14681479
- Syt7: (TS22, RNA in situ) PMID:14681479
- Tab2: (TS22, RNA in situ) PMID:14681479
- Tacr1: (TS22, RNA in situ) PMID:14681479
- Tbk1: (TS22, RNA in situ) PMID:14681479
- Tcf7: (TS22, RNA in situ) PMID:14681479
- Tcf7l1 (transcription factor 7 like 1 (T cell specific, HMG box)): (TS22, RNA in situ) PMID:14681479
- Tcf7l2 (transcription factor 7 like 2, T cell specific, HMG box): (TS22, RNA in situ) PMID:14681479; (TS22, RNA in situ) PMID:17953485
- Tecr: (TS22, RNA in situ) PMID:14681479
- Tgfb1i1: (TS24, RNA in situ) PMID:11437454
- Tkt: (TS22, RNA in situ) PMID:14681479
- Tle1: (TS22, RNA in situ) PMID:14681479
- Tle3: (TS22, RNA in situ) PMID:14681479
- Tle5: (TS22, RNA in situ) PMID:14681479
- Tmeff1: (TS22, RNA in situ) PMID:14681479
- Tmem50b: (TS22, RNA in situ) PMID:14681479
- Tmod3: (TS22, RNA in situ) PMID:14681479
- Tmpo: (TS22, RNA in situ) PMID:14681479
- Tnfrsf19: (TS23, RNA in situ) PMID:21267068
- Tnrc6a: (TS22, RNA in situ) PMID:14681479
- Tomm70a: (TS22, RNA in situ) PMID:14681479
- Top2a: (TS22, RNA in situ) PMID:14681479
- Tpi1: (TS22, RNA in situ) PMID:14681479
- Trappc10: (TS22, RNA in situ) PMID:14681479
- Trim25 (tripartite motif-containing 25): (TS22, RNA in situ) PMID:14681479
- Trit1: (TS22, RNA in situ) PMID:14681479
- Trp53bp2: (TS22, RNA in situ) PMID:14681479
- Trp53inp1: (TS22, RNA in situ) PMID:14681479
- Trpv1: (TS27, immunohistochemistry) PMID:16142452
- Tsc22d1: (TS22, RNA in situ) PMID:14681479
- Ttc3 (tetratricopeptide repeat domain 3): (TS22, RNA in situ) PMID:14681479
- Tubb4a: (TS22, RNA in situ) PMID:14681479
- Txnip: (TS22, RNA in situ) PMID:14681479
- Ube2k: (TS22, RNA in situ) PMID:14681479
- Ube3b (ubiquitin protein ligase E3B): (TS22, RNA in situ) PMID:14681479
- Ube3c: (TS22, RNA in situ) PMID:14681479
- Ube4b: (TS22, RNA in situ) PMID:14681479
- Ubr4: (TS22, RNA in situ) PMID:14681479
- Ugdh: (TS22, RNA in situ) PMID:14681479
- Ugt1a6a: (TS22, RNA in situ) PMID:14681479
- Ugt1a6b: (TS22, RNA in situ) PMID:14681479
- Ugt2b34 (UDP glucuronosyltransferase 2 family, polypeptide B34): (TS22, RNA in situ) PMID:14681479
- Uqcr10: (TS22, RNA in situ) PMID:14681479
- Uqcrc1: (TS22, RNA in situ) PMID:14681479
- Uqcrh: (TS22, RNA in situ) PMID:14681479
- Uros: (TS22, RNA in situ) PMID:14681479
- Vdac2: (TS22, RNA in situ) PMID:14681479
- Vegfa: (TS26, RT-PCR) PMID:10706142
- Wif1 (Wnt inhibitory factor 1): (TS22, RNA in situ) PMID:14681479
- Wnk1: (TS22, RNA in situ) PMID:14681479
- Wnt7a: (TS22, RNA in situ) PMID:17953485; (TS22, RNA in situ) PMID:14681479
- Wnt7b: (TS22, RNA in situ) PMID:17953485; (TS22, RNA in situ) PMID:14681479
- Wnt8a: (TS22, RNA in situ) PMID:14681479
- Xpo1: (TS22, RNA in situ) PMID:14681479
- Yars1: (TS22, RNA in situ) PMID:14681479
- Ywhae: (TS22, RNA in situ) PMID:14681479
- Ywhag: (TS22, RNA in situ) PMID:14681479
- Ywhah: (TS22, RNA in situ) PMID:14681479
- Zbtb16: (TS22, RNA in situ) PMID:14681479
- Zfand5: (TS22, RNA in situ) PMID:14681479
- Zfp655: (TS22, RNA in situ) PMID:14681479

Further genes annotated to more specific terms (44):
Popdc1, Mfap4, Gli2, Sfi1, Vangl2, Des, Gli1, Bpifa1, Gtf2ird1, Lclat1, Map3k7, Trim37, Trp63, Wwp2, Isl1, Dnm3os, Cftr, Scgb3a2, Col2a1, Ascl1, Tcf21, Prkd3, Hoxb4, Sftpb, Jag2,
Hoxa5, Aldh1a3, Zeb1, Ptn, Scgb3a1, Acta2, Sftpc, Hoxa9, Amer1, Hoxb3, Vasn, Pbx3, Bmp7, Dll4, Jag1, Foxf1, Scgb1a1, Alcam, Nkx2-9

Identifier: EMAPA:16849
Parent terms: is a bronchus; part of lower respiratory tract
Child terms with annotated genes: main bronchus mesenchyme (21); main bronchus epithelium (41); main bronchus vascular element (1); main bronchus cartilage (4)
